positive regulation of developmental growth (GO:0048639)
Drosophila melanogaster, FlyEnrichr library GO Biological Process GeneRIF

Set type: genes linked to the term through PubMed papers that mention both

Genes (27):
zld, scrib, Egfr, brk, Ilp8, tkv, jumu, N, toy, glec, Nlg4, BEAF-32, dpp, zen, Mad, oc, osk, Arp1, ap, Rab5, salm, mol, E(spl)m8-HLH, AGO2, CrebA,
Lgr3, ey
